# Stomach_Lee04_21genes

Organism: Homo sapiens
Source: GeneSigDB
Tissue: Stomach
Study organism: Human
Platform: Custom cDNA Array
Source paper: PMID 15467184, Table2a1

Table 2a. Functional Classification of Genes with Altered Expression in Response to AdoHcy A. AdoHcy up regulation; a) Expression level indicates the natural logarithm of the Cy5/Cy3 ratio of the expression value.

Genes (19):
ID3, SEZ6L2, NT5C, UBC, PRSS21, SLC4A2, MADD, TIMP1, SPTAN1, OS9, GMPPB, NR2C1, PMVK, NDUFV1, GTSE1, CYP4F12, DYNC1H1, COQ4, ELF3
